Organism: Escherichia coli K-12 MG1655
Source: iModulonDB, dataset precise1k
Method: independent component analysis of an RNA expression compendium
Expression variance explained: 0.26%

Member genes:
- amtB (b0451): ammonia/ammonium transporter [Inorganic ion transport and metabolism]
- rutG (b1006): pyrimidine:H(+) symporter [Nucleotide transport and metabolism]
- rutF (b1007): flavin reductase [Energy production and conversion]
- rutE (b1008): putative malonic semialdehyde reductase [Energy production and conversion]
- rutD (b1009): putative aminoacrylate hydrolase [Nucleotide transport and metabolism]
- rutC (b1010): putative aminoacrylate peracid reductase [Translation, ribosomal structure and biogenesis]
- rutB (b1011): peroxyureidoacrylate/ureidoacrylate amidohydrolase [Secondary metabolites biosynthesis, transport, and catabolism]
- rutA (b1012): pyrimidine oxygenase [Nucleotide transport and metabolism]
- yedL (b1932): putative acetyltransferase YedL [Transcription]
- nac (b1988): DNA-binding transcriptional dual regulator Nac [Transcription]
- argT (b2310): lysine/arginine/ornithine ABC transporter periplasmic binding protein [Amino acid transport and metabolism]
- hypA (b2726): hydrogenase 3 nickel incorporation protein HypA [Function unknown]
- yqeB (b2875): XdhC-CoxI family protein YqeB [Post-translational modification, protein turnover,and chaperones]
- yqeC (b2876): uncharacterized protein YqeC [Cell wall/membrane/envelope biogenesis]
- yhdW (b3268): putative ABC transporter periplasmic binding protein YhdW
- yhdX (b3269): putative ABC transporter membrane subunit YhdX [Inorganic ion transport and metabolism]
- yhdY (b3270): putative ABC transporter membrane subunit YhdY [Inorganic ion transport and metabolism]
- yhdZ (b3271): putative ABC transporter ATP-binding subunit YhdZ [Inorganic ion transport and metabolism]
- yrhB (b3446): putative heat shock chaperone [Function unknown]
- mgtA (b4242): Mg(2(+)) importing P-type ATPase [Inorganic ion transport and metabolism]

iModulon: NtrC-3 iModulon
Regulator: NtrC and RpoN
Function: Nitrogen assimilation, pyrimidine transport and catabolism
Category: Uncharacterized
Overlap with the known regulon: precision 70%, recall 29%
